# mitotic G2 DNA damage checkpoint signaling

Organism: Candida dubliniensis CD36
Source: Gene Ontology annotations
Aspect: biological process
Evidence codes: IEA electronic annotation

A mitotic cell cycle checkpoint that detects and negatively regulates progression through the G2/M transition of the cell cycle in response to DNA damage.

Genes annotated directly: acts upstream of or within, IEA (4):
BMH1 CD36_65610 HTA1 MEC1

Identifier: GO:0007095
Synonyms: G2/M transition DNA damage checkpoint; mitotic cell cycle G2/M transition DNA damage checkpoint; mitotic G2 DNA damage checkpoint; signal transduction involved in G2 DNA damage checkpoint; signal transduction involved in G2/M transition DNA damage checkpoint; signal transduction involved in mitotic G2 DNA damage checkpoint
Parent terms: is a mitotic DNA damage checkpoint signaling; is a mitotic G2/M transition checkpoint
